Hdx
Mus musculus, miEAA, miRTarBase mature

microRNAs (5):
mmu-let-7b-5p, mmu-miR-362-5p, mmu-miR-1192, mmu-miR-495-3p, mmu-miR-26a-5p
